GO term: negative regulation of thrombin-activated receptor signaling pathway
Species: Sus scrofa
Database: Gene Ontology annotations
Description: Any process that stops, prevents, or reduces the frequency, rate or extent of thrombin-activated receptor protein signaling pathway activity. A thrombin receptor signaling pathway is the series of molecular signals generated as a consequence of a thrombin-activated receptor binding to one of its physiological ligands.
Identifier: GO:0070495
Synonyms: negative regulation of thrombin receptor signaling pathway
Parent terms: is a negative regulation of G protein-coupled receptor signaling pathway; is a regulation of thrombin-activated receptor signaling pathway
Regulates: negatively regulates thrombin-activated receptor signaling pathway
Aspect: biological process
Evidence codes: IEA electronic annotation

Genes annotated directly (2):
- SNCA (synuclein alpha): involved in, IEA
- SERPINE1 (serpin family E member 1): involved in, IEA
